# Neuralgia

Organism: Homo sapiens
Source: Harmonizome dataset CTD Gene-Disease Associations
Set type: disease
Association: gene-disease associations by manual literature curation
Measurement: association by literature curation

Genes (380):
GAL, GFRA1, GRM5, NTRK1, TNF, CACNA2D1, SCN10A, OPRM1, SCN9A, CXCR4, TAC1, ABCB1, CASP3, CYP3A4, IL6, VEGFA, FAS, BCL2, CYP2D6, NOS2, SERPINE1, STAT3, CAT, BCL2L1, IFNG,
IL1B, AKT1, ICAM1, FOS, SREBF1, HMOX1, SOD2, CXCL8, BAX, PTGS2, CASP9, NPY, JUN, MAPK1, CCL2, CEBPB, MYC, DDIT3, GSTP1, GADD45A, EPHX1, MAPK14, ALB, GSK3B, EDN1,
UCP2, MAPK3, AIFM1, TP53, CASP6, NFE2L2, IL12B, ATF3, MAPK8, IRS1, SLC22A5, CASP8, BDNF, PPP1R15A, GCLC, CYP2C9, NFKB1, CYP2C19, EGR1, NFKBIA, TGFB1, SGK1, CLU, FASLG, CTNNB1,
CDKN1A, CPT1A, IL10, TIMP1, TNFRSF10B, CP, NR3C1, GFAP, PARP1, HSPA5, RELA, VCAM1, ABCC2, CYP1A1, CDK2, CYCS, NPPB, NGF, ERN1, HIF1A, CFLAR, RRM2, IL1A, CCL5, IL5,
BAD, IL2, STAT1, BAK1, EIF4EBP1, VIM, NUPR1, FOXO1, KCNH2, XIAP, PPARGC1A, ALDH1A1, HMGCS1, NRP1, CYP2E1, EIF2AK3, CDKN1B, IL4, CYP2C8, CCNB1, MAPK9, CCNA2, LBP, G6PC1, TYMP,
NQO1, FN1, BNIP3, CYP1A2, TNFRSF1A, EPO, UCP1, EPHX2, MAP3K7, CYBB, SOD1, ABCC1, GPX1, COL4A1, TXNIP, MPO, NR1I2, ABCC3, IGF1, TLR4, SLC22A2, PDK1, CD38, CCND1, CXCL1,
HSD17B4, IL1RN, RRM2B, HRAS, AGT, CASP7, CRYAB, EIF1AX, NOS3, ABCG2, BECN1, FASN, ATF4, CDH1, HSPB1, POR, CD14, CITED2, MSMO1, C1QA, PPARG, SLC25A20, UCP3, RB1, HMOX2,
CASP1, HMGCS2, GSTM1, COL6A3, HMGCR, DRD2, ATF5, ABCB4, FDFT1, TUBA1C, CEBPA, CSF2, SPARC, TRPV1, CES2, ABCA1, BIRC3, UGT1A1, CASP2, CREB1, PLA2G4A, FANCF, POMC, APAF1, EIF2A,
ETFDH, STIP1, APOB, SCD, ACACA, SULT1A1, PPARA, PLA2G2A, BIRC2, APOE, CYP3A5, SPP1, FANCG, IGFBP4, CD68, SKP2, MCL1, ENTPD4, ME1, DRD1, MARCKS, PLA1A, CDCA7, CX3CL1, NDUFB7,
ERO1A, GSR, MMP13, TH, GPAT3, HSPA1A, TNFSF10, IL12A, ERBB2, TRIB3, IGFBP1, MAPT, ID2, IVNS1ABP, ENPP2, HMGB2, PTGS1, PPL, EGF, FABP4, CYP2B6, CTSD, GSTA2, SQSTM1, COQ8A,
PLCD4, HSP90AA1, UGT2B17, ALDH2, SLC22A1, METRN, ZNF552, MUCL1, CCDC186, ABCB11, ABCC4, BDKRB1, GNAI2, ANGPT1, FLT1, TK1, PSAP, NOS1, FKBP5, NDUFS2, IL3, CTSL, RND1, SLC22A4, IGFBP3,
BBS4, HSPD1, AGTRAP, SQLE, SLC2A2, IL1R1, EGR2, MED13L, KLF6, PSMD7, CDK1, S100A9, GPD2, ABCG8, PPARD, MAP2K1, ACAT1, VCAN, AQP2, ATP2A2, ADCY9, CHCHD10, CDKN2A, HSPA8, TASOR2,
TNFAIP3, CCN2, PRKCB, RAD51, S100A8, PIK3C2A, ARHGAP5, TIMP3, MMP9, CD36, PPP3CA, NT5E, EGFR, GDF15, PLAT, TOP2A, NREP, RBL2, MPZ, THBS1, CYBA, RAC1, SELL, GBP2, ACHE,
JAK2, NPPA, SESN1, FABP1, BCL2L11, TXN, TUBB3, IER3, TRPA1, FADS1, MGST1, AADAT, KLF5, MDM2, TUBA1A, SLC2A4, GPX3, TGFB2, SLC22A7, CBS, HSPA2, MAOA, SOCS3, DKK1, LPL,
LDHB, IRS2, AREG, TCF3, DMAC2L, CXCL10, PCK1, RORC, GBP1, TTR, HPDL, AAMDC, VDAC1, CSF1, NCF2, GUSB, E2F1, PLAUR, HSDL2, GART, CYP17A1, LCN2, BRCA2, ST13, TFAP2A,
CA12, FSCN1, FCGR2A, CHEK1, BTG2

Link: http://ctdbase.org/detail.go?type=disease&acc=MESH:D009437
